GO term: glycoprotein-fucosylgalactoside alpha-N-acetylgalactosaminyltransferase activity
Species: Homo sapiens
Database: Gene Ontology annotations
Description: Catalysis of the reaction: UDP-N-acetyl-D-galactosamine + glycoprotein-alpha-L-fucosyl-(1,2)-D-galactose = UDP + glycoprotein-N-acetyl-alpha-D-galactosaminyl-(1,3)-(alpha-L-fucosyl-(1,2))-D-galactose.
Identifier: GO:0004380
Parent terms: is a acetylgalactosaminyltransferase activity; is a catalytic activity, acting on a glycoprotein
Aspect: molecular function
Evidence codes: EXP inferred from experiment; IBA biological aspect of ancestor; IEA electronic annotation

Genes annotated directly (1):
- ABO (ABO, alpha 1-3-N-acetylgalactosaminyltransferase and alpha 1-3-galactosyltransferase): enables, EXP PMID:12198488; EXP PMID:12529355; EXP PMID:16326711; EXP PMID:17259183; 2 more
